Organism: Homo sapiens
Source: Gene Ontology annotations
Aspect: biological process
Evidence codes: IDA direct assay; IEA electronic annotation; IMP mutant phenotype; ISS sequence or structural similarity

Genes annotated directly (9):
- CNEP1R1 (CTD nuclear envelope phosphatase 1 regulatory subunit 1): involved in, IDA PMID:22134922
- CTDNEP1 (CTD nuclear envelope phosphatase 1): involved in, IDA PMID:22134922
- DGAT2 (diacylglycerol O-acyltransferase 2): involved in, IEA
- GPLD1 (glycosylphosphatidylinositol specific phospholipase D1): involved in, ISS
- KAT5 (lysine acetyltransferase 5): involved in, IDA PMID:29765047
- MFSD2A (MFSD2 lysolipid transporter A, lysophospholipid): acts upstream of or within, ISS (part of cellular response to starvation; occurs in liver)
- MIR29B1 (microRNA 29b-1): involved in, ISS (occurs in mammary gland epithelial cell)
- NR1H2 (nuclear receptor subfamily 1 group H member 2): acts upstream of, IMP PMID:17186944 | involved in, IEA
- NR1H3 (nuclear receptor subfamily 1 group H member 3): involved in, IMP PMID:17693624; IEA

Genes annotated directly: involved in, ISS; IEA (5):
- LDLR (low density lipoprotein receptor)
- PLIN5 (perilipin 5)
- SCARB1 (scavenger receptor class B member 1)
- SLC27A1 (solute carrier family 27 member 1)
- SREBF1 (sterol regulatory element binding transcription factor 1)

GO term: positive regulation of triglyceride biosynthetic process
Any process that increases the rate, frequency, or extent of triglyceride biosynthesis. Triglyceride biosynthesis is the collection of chemical reactions and pathways resulting in the formation of triglyceride, any triester of glycerol.
Identifier: GO:0010867
Synonyms: positive regulation of triacylglycerol biosynthetic process
Parent terms: is a regulation of triglyceride biosynthetic process; is a positive regulation of lipid biosynthetic process; is a positive regulation of triglyceride metabolic process
Regulates: positively regulates triglyceride biosynthetic process
